GO term: D-aspartate oxidase activity
Species: Macaca mulatta
Database: Gene Ontology annotations
Description: Catalysis of the reaction: D-aspartate + H2O + O2 = H2O2 + NH4+ + oxaloacetate.
Identifier: GO:0008445
Parent terms: is a D-amino-acid oxidase activity
Aspect: molecular function
Evidence codes: IBA biological aspect of ancestor; IEA electronic annotation

Genes annotated directly (1):
- DDO (D-aspartate oxidase): enables, IEA; IBA
